CEBPA (Homo sapiens): relations recorded in MSigDB transcription factor motif sets

CEBPA controls expression of AAMP; ABHD6; ABI3; ABRAXAS2; ACAN; ACLY; ACSL5; ACVR1; ACVR2A; ADAM9; ADAMTS2; ADAMTS5; ADH7; ADM; ADRB2; AFF2; AGER; AHNAK; AHSG; AKAP2; AKIRIN2; AKNAD1; ALB; ALDH1A2 [PMID 32623605]; ALDH5A1.
CEBPA controls expression of ALDOA; AMTN; ANGPT1; ANGPT2; ANGPTL2; ANKRD42; ANKS1B; ANO1; ANP32A; AP1S2; APC; AQP9; ARAP2; ARF6; ARHGAP5; ARHGAP6; ARHGEF25; ARHGEF38; ARHGEF6; ARID1B; ARMC5; ARMCX4; ARNT; ARRDC3; ARRDC4.
CEBPA controls expression of ASAH2; ASCL2; ASCL3; ASCL4; ASGR1; ASGR2; ATAD2; ATAD5; ATOH1; ATP13A4; ATP5F1C; ATRX; B2M; BCAR3; BCL11A; BCL11B; BCL2L13; BCL6; BDNF; BEND4; BEND6; BMX; BNC2; BOC; BRD2.
CEBPA controls expression of BUD31; C12orf50; C18orf21; C1QL1; C1QTNF4; C1orf116; C1orf122; C22orf31; C2CD2; C2CD5; C3AR1; C6orf15; CA3; CA8; CACNA2D3; CACNB1; CACNB2; CACNG2; CADM1; CADM2; CADM3; CALD1; CALML4; CALN1; CALR [PMID 32623605].
CEBPA controls expression of CAPZA2; CASK; CASQ2; CASS4; CAVIN2; CBX4; CBX6; CCDC138; CCDC177; CCDC6; CCDC71; CCDC71L; CCDC91; CCL3; CCL8; CCN1; CCN2; CCNO; CCR3; CD109; CD200R1; CD55; CD86; CDC42SE1; CDH13.
CEBPA controls expression of CDH16; CDIN1; CDK16; CDKL5; CDKN1C; CEBPB; CELF3; CELF4; CEP120; CEP41; CEPT1; CFL2; CGN; CGNL1; CHAC1; CHAT; CHCHD7; CHD2; CHD6; CHIC2; CHML; CHMP1B; CHST15; CHST7; CHST9.
CEBPA controls expression of CIPC; CITED1; CITED4; CLASP1; CLDN16; CLDN2; CLDN4; CLDN8; CLIC4; CLINT1; CLN5; CLOCK; CLRN1; CLTC; CLU; CLUH; CLVS1; CMSS1; CNIH4; CNTLN; COL13A1; COL2A1; COL4A3; COL4A4; COLEC10.
CEBPA controls expression of CPEB4; CRCP; CREB5; CRH; CRIM1; CRLS1; CRYZL1; CS; CSAD; CSDE1; CSF3; CSK; CSNK1E; CSTPP1; CTAGE1; CTDSPL2; CTNNBIP1; CTSK; CUEDC1; CYP2D6; CYTOR; DAPK1; DBH; DCN; DDIT3.
CEBPA controls expression of DDIT4L; DDR2; DDX52; DEFB1; DENND2B; DENND2D; DENND4A; DGKH; DIS3L; DIS3L2; DLG2; DLL1; DLX1; DMD; DNAJB14; DNM3; DOCK3; DOCK8; DOCK9; DST; DUSP2; DYNC1H1; DYNC1LI2; DYRK3; DZANK1.
CEBPA controls expression of EBF2; EDN2; EDNRA; EFEMP1; EFNA5; EGFR; EGR2; EHF; EIF4A1; EIF4A2; ELAVL2; ELAVL4; EN1; ENAM; ENTHD1; EP300; EPC2; EPHB6; ERBB2; ERC1; ERF; ERG; ERLIN1; ESR1; ETF1.
CEBPA controls expression of ETV1; ETV5; ETV6; EVA1A; EVI2A; EYA1; F5; F9; FABP1; FAM180A; FAM217B; FAM53B; FAM91A1; FBN2; FBXL14; FBXO11; FBXO40; FBXW7; FCER1G; FES; FGA; FGF12; FGF13; FGF14; FIGN.
CEBPA controls expression of FKBP2; FKBP3; FLI1; FMO2; FN1; FNBP1; FOSB; FOXD3; FOXN3; FOXO3; FOXP1; FOXP2; FOXP3; FRMD5; FST; FSTL1; FUT8; G0S2; GABRR2; GAREM1; GARRE1; GATA4; GCNT2; GEN1; GGNBP2.
CEBPA controls expression of GIGYF2; GJA3; GLRA2; GLRA3; GNAO1; GNAZ; GNGT2; GOT1; GPATCH11; GPBP1L1; GPC4; GPLD1; GPR85; GPX1; GRIN2B; GSK3B; GSTA4; GYPC; GYS1; H1-2; H3-3B; HAGH; HAND2; HBP1; HCAR2.
CEBPA controls expression of HCAR3; HDAC4; HDAC9; HERC4; HEXIM1; HEY1; HHIP; HIGD1A; HIVEP3; HJV; HLX; HMGN2; HMGN3; HNRNPH1; HNRNPR; HOATZ; HOXA1; HOXA10; HOXA11; HOXA2; HOXA3; HOXA5; HOXB3; HOXB6; HOXB7.
CEBPA controls expression of HOXB9; HOXC4; HOXC6; HOXD10; HOXD9; HPCAL1; HS3ST3B1; HS6ST2; HSD11B1; HTR2C; HTRA4; HYPK; ID3; IGFBP5; IKZF4; IL10; IL13; IL19; IL1F10; IL1R2; IL1RAPL1; IL1RAPL2; IL2; IL20RB; IL27.
CEBPA controls expression of ING3; INIP; INPP4A; IP6K2; IRX5; IRX6; ITGA11; ITGB1BP2; ITPK1; ITSN1; JADE3; JAKMIP2; JARID2; JMJD1C; JPH1; JUN; JUNB; KAT7; KCNH7; KCNJ1; KCNJ13; KCNJ2; KCNK2; KCNMA1; KCNQ4.
CEBPA controls expression of KCTD4; KDM6A; KIN; KITLG; KLF12; KLF5 [PMID 17011499, 21993314, 24584857]; KLK3 [PMID 11931767, 14612401, 16455820, 16705743]; KMT2B; KMT2D; KMT2E; KPNA3; KRT23; KRT24; KRT36; KTN1; LARS1; LBX1; LCOR; LEMD2; LHX6; LIN54; LINC00114; LINC00472; LINC03122; LIPG.
CEBPA controls expression of LMO3; LMO4; LNPK; LONRF3; LPAR4; LRATD2; LRFN5; LRIT3; LRRFIP2; LRRTM1; LRRTM3; LRRTM4; LSAMP; LTB; LTBP1; LUC7L; LUC7L3; LUZP1; LYPD1; MAGED2; MAOA; MAP2K3; MAP2K6; MAP3K20; MAP3K3.
CEBPA controls expression of MAP4; MAP4K4; MAPK14; MARCHF1; MAS1L; MBNL1; MBNL2; MCTP1; MDGA2; MECOM; MED12L; MED13; MEIOB; MEIS1; MEIS2; MEOX2; MIA2; MIDEAS; MINDY1; MIR22HG; MITF; MKNK2; MLH3; MLLT11; MMP27.
CEBPA controls expression of MN1; MNT; MOSPD2; MPPED2; MREG; MRPL12; MRPL24; MSH5; MSL3; MSRB1; MTSS1; MTTP; MXI1; MYBPC1; MYH1; MYH10; MYH4; MYH8; MYL1; MYL3; MYLIP; MYO1C; MYOCD; NAB1; NADK.
CEBPA controls expression of NCAM1; NCDN; NCKAP5; NDN; NDP; NECTIN1; NEK10; NEO1; NEUROD1; NEUROG1; NFAT5; NFATC4; NFE2L2; NFIL3; NFIX; NFKBIA; NFKBIZ; NIM1K; NKX2-1; NKX2-2; NNAT; NOL4; NOL9; NOSIP; NOTCH1.
CEBPA controls expression of NPAS2; NPR3; NPTN; NPVF; NR0B2; NR1D1; NR2F2; NR3C1; NRAS; NREP; NRP2; NRXN3; NSG2; NSMCE2; NSUN6; NTRK1; NUDCD1; NUDT10; NUDT18; NUDT3; NUMA1; NUP153; NUP155; NXN; ODF1.
CEBPA controls expression of OFCC1; OLFM2; OMA1; OMD; ONECUT2; OPALIN; OPN1LW; OR2C1; OR6C3; ORAI3; OSBPL6; OSMR; OSR2; OTX1; OTX2; OVOL1; OVOL2; P2RY1; PAGE4; PAK1IP1; PALLD; PALM2; PALS1; PALS2; PAX6.
CEBPA controls expression of PAX7; PAX8; PBDC1; PBXIP1; PCDH7; PCDH8; PCDH9; PCDHA11; PCDHB4; PCDHGC3; PCGF1; PCSK2; PCTP; PCYT2; PDAP1; PDE3B; PDE4D; PDGFB; PDGFRA; PDGFRB; PDP1; PDRG1; PER1; PER2; PER3.
CEBPA controls expression of PEX16; PFKFB1; PFN2; PHACTR4; PHF21A; PHOX2B; PIGP; PIGV; PIK3C2A; PIK3R1; PIP5K1A; PITX2; PKNOX2; PLA2G4A; PLAC1; PLAG1; PLAGL2; PLCB1; PLCB2; PLEK; PLEKHS1; PLPP5; PLS1; PLXNC1; PNKD.
CEBPA controls expression of POFUT1; POLR3F; POU3F3; POU3F4; PPCDC; PPL; PPM1E; PPP1CB; PPP1R14C; PPP1R3A; PPP1R3D; PPP2CA; PPP3CB; PRDM1; PRDM10; PRDM16; PRDX3; PRDX6; PRELP; PREPL; PRG4; PRKAG1; PRKCG; PRKG1; PRMT3.
CEBPA controls expression of PRMT8; PROS1; PROX1; PRPS1L1; PRRC2A; PRRG2; PRUNE1; PSMA1; PTAFR; PTEN; PTGIS; PTGR3; PTPRU; PTX3; PUM2; PURA; PURG; PYGO1; RAB11FIP1; RAB1A; RAB2A; RAB30; RAB3IP; RAB6A; RABGAP1L.
CEBPA controls expression of RAD23B; RALY; RAMP1; RARB; RASAL2; RASGRP4; RASSF8; RB1CC1; RBBP4; RBFOX1; RBM39; RBM4; RBMS1; RBPMS; RC3H2; REEP6; RELA; RERE; RESF1; REST; REXO4; RFX4; RGN; RGR; RGS18.
CEBPA controls expression of RGS3; RGS8; RHOB; RHOBTB2; RHOQ; RIMS1; RIN3; RLF; RNF152; RNF17; RNF19A; RNF38; RNF39; RNF43; ROBO4; ROGDI; ROR1; RORA; RPA3; RPS19; RPS21; RRBP1; RRM1; RRM2B; RS1.
CEBPA controls expression of RTL3; RTL9; RUSC1-AS1; RUVBL2; S100A2; S100A8; S100A9; S100G; S100PBP; S1PR1; S1PR5; SALL1; SAMD7; SAMSN1; SARNP; SARS1; SAT1; SAV1; SBF2; SBSN; SCAF11; SCML1; SEC14L3; SEMA3A; SEMA6D.
CEBPA controls expression of SEMA7A; SEPHS2; SEPTIN14; SEPTIN9; SERPINA7; SERPINB2; SERTAD4; SEZ6; SFMBT1; SFRP2; SFSWAP; SGIP1; SH2B2; SHISA6; SHOX2; SIAE; SIK3; SIRPA; SKAP1; SKIDA1; SKP2; SLC12A1; SLC1A2; SLC22A8; SLC23A1.
CEBPA controls expression of SLC24A1; SLC24A4; SLC25A12; SLC25A35; SLC31A1; SLC35A2; SLC35G2; SLC36A2; SLC38A2; SLC39A13; SLC39A14; SLC40A1; SLC44A4; SLC6A15; SLC6A5; SLCO1C1; SLIT3; SLITRK2; SLITRK3; SMAD5; SMAD6; SMARCA2; SNCAIP; SNTB2; SNX12.
CEBPA controls expression of SNX27; SOBP; SORBS2; SOX1; SOX11; SOX2; SOX4 [PMID 32623605]; SOX5; SP3; SP6; SP8; SPA17; SPAG9; SPIB; SPINK5; SPOP; SPRED1; SPRR1B; SPRY4; SPTLC2; SRSF2; SRSF6; SS18; SSBP3; SSH3.
CEBPA controls expression of SSR1; SSX2IP; STAG1; STAG2; STAT3; STC1; STC2; STK33; STK40; STMN1; STN1; STOML2; STX18; SULF1; SUMO2; SUPT16H; SUPT3H; SUPT4H1; SUV39H1; SV2B; SYNCRIP; SYNE2; SYNJ1; SYT14P1; SYT16.
CEBPA controls expression of SYT4; TAAR9; TAC1; TACSTD2; TAFA1; TAGAP; TAPT1; TAPT1-AS1; TAS1R1; TBC1D16; TBC1D8B; TBL1X; TBL1Y; TBR1; TBX5; TBX6; TBXAS1; TCEAL1; TCF12; TCF4; TCF7L1; TEC; TENT5D; TESK2; TFAP2D.
CEBPA controls expression of TFE3; TGFB2; TGIF1; TGM3; THBS1; THRA; TIMM8A; TLR8; TM2D2; TM6SF1; TMBIM6; TMEM104; TMEM126B; TMEM145; TMEM255A; TMEM268; TMEM71; TNF; TNFSF13B; TNFSF14; TNFSF15; TNMD; TNNC2; TNR; TNS2.
CEBPA controls expression of TOB1; TOP1; TP63; TPM1; TRA2A; TRIB1; TRIM37; TRIM8; TRMT10A; TRPM1; TRPS1; TSC22D1; TSC22D3; TSGA10; TSHZ3; TSPAN5; TSPAN7; TSPYL2; TTC22; TTC39B; TTC9C; TTLL6; TTN; TUBA1A; TXLNG.
CEBPA controls expression of UBE2E2; UBE2O; UBQLN1; UBXN1; UBXN10; UNG; USP2; USP32; USP34; USP9X; VAMP1; VAX1; VEGFA; VNN3P; VSNL1; WDR44; WDR81; WEE1; WNK1; WNT1; WNT10B; WNT3; WNT5A; WNT6; WRN.
CEBPA controls expression of WWP2; XDH; XK; XKRX; XPR1; YRDC; YTHDF1; YWHAG; ZBTB12; ZBTB20; ZBTB8OS; ZBTB9; ZEB1; ZEB2; ZFHX3; ZFP36L1; ZIC1; ZIC2; ZIC4; ZMAT4; ZNF137P; ZNF28; ZNF423; ZNF428; ZNF436.
CEBPA controls expression of ZNF462; ZNF470; ZNF654; ZNF818P.
CEBPA has its expression controlled by FOXF2; FOXI1; MAX [PMID 7556187, 12695333]; MYC [PMID 7556187, 12695333]; SP1.